# ITPR1

Organism: Homo sapiens
Source: miEAA, miRTarBase mature

microRNAs (26):
hsa-miR-128-3p, hsa-miR-15a-5p, hsa-miR-15b-5p, hsa-miR-16-5p, hsa-miR-195-5p, hsa-miR-19a-3p, hsa-miR-19b-3p, hsa-miR-204-5p, hsa-miR-211-5p, hsa-miR-25-3p, hsa-miR-3163, hsa-miR-32-5p, hsa-miR-335-5p, hsa-miR-340-5p, hsa-miR-34b-3p, hsa-miR-34c-5p, hsa-miR-363-3p, hsa-miR-367-3p, hsa-miR-424-5p, hsa-miR-4328, hsa-miR-448, hsa-miR-449a, hsa-miR-4803, hsa-miR-494-3p, hsa-miR-92a-3p,
hsa-miR-92b-3p
